microRNA set: SPATA18
Species: Homo sapiens
Database: miEAA, miRTarBase mature

microRNAs (12):
hsa-miR-6888-5p, hsa-miR-3938, hsa-miR-510-3p, hsa-miR-1915-3p, hsa-miR-4768-3p, hsa-miR-7977, hsa-miR-6764-5p, hsa-miR-6840-3p, hsa-miR-665, hsa-miR-203a-3p, hsa-miR-335-5p, hsa-miR-4726-3p
